# hypertensive heart disease

Organism: Rattus norvegicus
Source: Alliance of Genome Resources disease annotations
Evidence codes: IDA direct assay; IEA electronic annotation

A heart disease that is caused by high blood pressure.

Associated genes (2):
- Mir21 (microRNA 21): marker via orthology, IEA based on MIR21 (Hsa)
- Nppb (natriuretic peptide B): implicated, IDA PMID:21403100

Identifier: DOID:11516
Parent terms: is a heart disease
